mitochondrial intermembrane space
Drosophila melanogaster, Gene Ontology annotations

The region between the inner and outer lipid bilayers of the mitochondrial envelope.

Identifier: GO:0005758
Synonyms: mitochondrial envelope lumen
Parent terms: is a organelle envelope lumen; part of mitochondrial envelope
Child terms with annotated genes: mitochondrial intermembrane space chaperone complex (7)
Aspect: cellular component
Evidence codes: IBA biological aspect of ancestor; IC inferred by curator; IDA direct assay; IEA electronic annotation; ISS sequence or structural similarity; TAS traceable author statement

Genes annotated directly (22):
- prel (preli-like): is active in, IBA | located in, IEA
- CG4186 (uncharacterized protein): is active in, ISS | located in, IEA
- shop (shopper): is active in, TAS PMID:30158546 | located in, IEA
- Opa1 (Optic atrophy 1): is active in, IBA | located in, IEA
- Cyt-c-d (Cytochrome c distal): is active in, IBA | located in, IEA; ISS PMID:2987802
- Alr (Augmenter of liver regeneration): is active in, IC PMID:32936885 | located in, IEA
- Tim10 (Translocase of inner membrane 10): is active in, IC
- AIF (Apoptosis inducing factor): is active in, IC PMID:32936885 | located in, IDA PMID:18309327; IEA
- CG7950 (uncharacterized protein): is active in, IC; ISS; IBA
- Coa7 (Cytochrome c oxidase assembly factor 7): is active in, ISS; IBA
- CG42381 (uncharacterized protein): is active in, IBA | located in, ISS
- Cyt-c-p (Cytochrome c proximal): is active in, IBA | located in, IEA; ISS PMID:2987802
- Ccdc58 (Coiled-coil domain-containing 58): is active in, ISS | located in, IEA
- slmo (slowmo): is active in, IDA PMID:39680501; IBA | located in, IEA
- CG42496 (uncharacterized protein): is active in, IBA | located in, ISS
- Cep89 (Centrosomal protein 89kDa): located in, ISS; IEA
- CG44194 (uncharacterized protein): is active in, IBA | located in, IEA; ISS
- MICU1 (Mitochondrial calcium uptake 1): is active in, IDA PMID:39680501 | located in, ISS; IEA
- Tim9a (Tim9a): is active in, IC | located in, IEA
- HtrA2 (HTRA2-related serine protease): located in, IDA PMID:17397804; IDA PMID:17557079; IDA PMID:18259196; IEA
- Cox17 (Cytochrome c oxidase copper chaperone COX17): is active in, IBA | located in, IEA; ISS
- Taz (Tafazzin): is active in, TAS PMID:22987008

Genes annotated directly: located in, IEA (12):
ND-B18 MICU3 CG5323 CG12661 Mulk CG4704 aralar1 CG5327 CIAPIN1 CG13018 Ak2 ND-15

Genes annotated directly: is active in, ISS (6):
Tim13 Tim9b Sod1 Cchl Ccs CG17996

Genes annotated directly: located in, ISS (12):
CG31007, CG31008, CG34132, CG42302, CG42375, CG42376, CG5131, Chchd2, EndoG, fbl, Tim8, UQCR-11L
